nuclear vitamin D receptor binding
Homo sapiens, Harmonizome dataset GO Molecular Function Annotations 2023

Interacting selectively and non-covalently with the vitamin D receptor, a nuclear receptor that mediates the action of vitamin D by binding DNA and controlling the transcription of hormone-sensitive genes. (Gene Ontology, GO_0042809)

Link: http://amigo.geneontology.org/amigo/term/GO:0042809
Set type: molecular function
Association: gene-molecular function associations from curated gene annotations
Measurement: association by literature curation

Genes (14):
- MED1 (mediator complex subunit 1)
- MED12 (mediator complex subunit 12)
- MED13 (mediator complex subunit 13)
- MED14 (mediator complex subunit 14)
- MED16 (mediator complex subunit 16)
- MED17 (mediator complex subunit 17)
- MED22 (mediator complex subunit 22)
- MED30 (mediator complex subunit 30)
- MED4 (mediator complex subunit 4)
- RXRA (retinoid X receptor alpha)
- SNW1 (SNW domain containing 1)
- TAF11 (TATA-box binding protein associated factor 11)
- TAF7 (TATA-box binding protein associated factor 7)
- THRAP3 (thyroid hormone receptor associated protein 3)
